Organism: Homo sapiens
Source: ChEA3 tissue library, osteoblast
Content: genes co-expressed with the factor in samples of this tissue

Co-expressed genes (300):
MIER3, ASB7, CMTM6, FBXW11, ZNF322, FRS2, ZNF81, MED13, TNKS2, CUL5, ZNF510, ZBTB6, LMBR1, SMARCAD1, NUFIP2, ARMCX5, USP38, ZNF879, ZNF776, RBM12B, SPAST, PIK3C2A, ATAD2B, TRAPPC8, CAND1,
ZNF112, ZNF354C, TRAPPC11, NF1, ZMYM4, ZNF398, CCNT1, SIKE1, ITCH, ANKRD13C, PTAR1, TRIM33, UBR1, LINS1, MAP2K4, PDS5A, ZBTB11, CAPRIN1, USP9X, KLHL9, FBXO30, SEC31A, ABHD17B, DDX6, LCA5,
ZNF304, ZSCAN23, TAOK1, MORC3, ZNF613, OTULIN, ACSL3, ZNF615, UBXN7, PHF20L1, WRN, MIER1, TPP2, ATF2, XPO4, MAN1A2, RBM41, DNAJB14, ZYG11B, UBE4A, TOPORS, RPS6KC1, DDI2, RANBP2, MIB1,
EPM2AIP1, SMAD4, LTN1, USP45, USP24, MFAP3, ZNF551, ICE1, PIKFYVE, SMAD5, ATG2B, ZZZ3, WASHC4, ZBTB41, XRN1, CGGBP1, COG3, RBM12, SNRK, RSPRY1, USP34, ANKRD18EP, ZNF614, CSDE1, MYNN,
NIPBL, EPC2, ZBTB10, IDE, ZNF436, ZXDB, GAPVD1, CPSF2, LNPEP, SLC71A1, BCLAF1, FBXO3, RLIM, ZNF548, SETX, TRIM13, HMG20A, NUP133, CMTR2, SKIC3, TMTC3, SETD2, ZNF624, ATMIN, CANX,
ECPAS, MED23, SCAF11, ZNF148, UBR2, ATP11C, AFF4, ZNF623, ZNF17, PYGO1, APPBP2, UBE3A, PPP4R2, OPA1, CSPP1, HECTD1, CILK1, BTBD7, ZNF24, ARHGEF12, MTDH, SLC30A7, ATF7IP, PARG, CFAP97,
ANKRD50, LNX2, CSNK1G3, CNOT6L, CAPN7, MSANTD4, RNF180, DHX29, MYO1E, ZNF260, LARP1B, ZKSCAN8, RP11-113D6.10, ZNF800, ZNF12, ARID2, DICER1, CLTC, TRIP12, EFR3A, HYCC2, MON2, MARCHF7, TOMM70, ZFYVE16,
DPP8, PIK3R4, SPTLC1, PDIK1L, ZNF644, ETAA1, KDM5B, PPP6R3, ZSCAN12, SPOPL, SMCHD1, ARFGEF1, DENND1B, PLEKHA8, TASOR2, ZNF518B, RO60, ZNF134, MICU3, BNIP2, MKLN1, NSD1, PDZD8, GSK3B, DHX57,
ATR, TAF2, DIS3, ZSCAN31, ZNF484, AP1G1, TXNDC16, GTF3C4, BPTF, SNTB2, EXOC8, NCKAP1, ZKSCAN2, NRIP1, KIAA1586, SHPRH, POLK, TET2, SPRED1, CHD9, STAM2, GPATCH2L, BAG5, ZBTB24, STRN,
KDM5A, SETMAR, N4BP2, BBS9, ZC3H11A, RB1CC1, FHIP2A, UBR5, BRD10, CDH11, DMXL1, DOP1A, RP11-701H24.9, CCDC6, QKI, ZNF772, ZNF140, ERCC6L2, PTP4A2, ZNF507, DENND4C, VPS50, AC092835.2, ZNF491, UBR3,
PUM1, CCDC186, GPATCH2, JMJD1C, VEZT, LATS1, DGKH, ZNF782, IFT70B, RICTOR, FOXJ3, ZBTB5, CEP85L, SCYL2, ACAP2, COP1, HEATR1, ELK4, PALS2, WDR7, CASD1, FASTKD2, SCAF8, ANKRD17, FBXO28,
RAB30, ZNF597, ZFHX4, ZBTB1, MARCHF1, STX17, ZFP30, PPM1A, SPIN1, ANKIB1, USP15, RIF1, LEMD3, ZRANB1, THOC2, REPS1, SLC30A6, ARHGAP12, PKN2, DYM, GNG12, RAB3GAP2, SMG1, ATP11B, KLF12

Transcription factor: ZBTB33 (zinc finger and BTB domain containing 33)
